protein binding (part 20 of 61)
Homo sapiens, Gene Ontology annotations

Binding to a protein.

Identifier: GO:0005515
Synonyms: protein amino acid binding
Parent terms: is a binding
Child terms with annotated genes: SNARE binding (98); opsonin binding (21); complement binding (25); farnesylated protein binding (1); G-protein alpha-subunit binding (31); fibronectin binding (29); p53 binding (71); opsin binding (5); dystroglycan binding (12); signaling receptor binding (1356); calmodulin binding (123); lamin binding (17); profilin binding (12); beta-catenin binding (105); cytoskeletal protein binding (962); transcription factor binding (592); Wnt-protein binding (31); growth factor binding (128); enzyme binding (2112); protein domain specific binding (603); cytokine binding (142); clathrin binding (47); cyclin binding (32); hemoglobin binding (9); GTP-dependent protein binding (24); beta-2-microglobulin binding (11); kininogen binding (2); heat shock protein binding (133); translation initiation factor binding (33); G-protein beta-subunit binding (24); G-protein gamma-subunit binding (2); haptoglobin binding (2); ubiquitin-like protein binding (112); copper-dependent protein binding (2); GTPase activating protein binding (12); apolipoprotein binding (18); very-low-density lipoprotein particle binding (5); inhibin binding (4); nodal binding (6); co-receptor binding (13); histone binding (172); identical protein binding (2226); X11-like protein binding (1); ATP-dependent protein binding (7); SMC family protein binding (1); laminin binding (25); proteoglycan binding (40); angiostatin binding (4); phosphatidylinositol 3-kinase binding (27); insulin binding (5); insulin receptor substrate binding (13); transmembrane transporter binding (148); S100 protein binding (14); alpha-catenin binding (11); gamma-catenin binding (12); dynein light chain binding (9); dynein heavy chain binding (14); dynein intermediate chain binding (37); TRAIL binding (5); SMAD binding (79)
Aspect: molecular function
Further genes annotated only to more specific terms: 1014
Evidence codes: IDA direct assay; IMP mutant phenotype; IPI physical interaction; ISS sequence or structural similarity; TAS traceable author statement

Genes annotated directly, continued:
- WTAP: enables, IPI with YWHAZ PMID:15161933; IPI with MAGEA11 PMID:16189514; IPI with METTL14 PMID:24316715; IPI with IKZF1 PMID:25416956; 25 more
- PITRM1 (pitrilysin metallopeptidase 1): enables, IPI with APP PMID:24931469
- TOX: enables, IPI with KRTAP12-1 PMID:32296183; IPI with GRAP PMID:32296183; IPI with KRTAP26-1 PMID:32296183; IPI with BANP PMID:32296183; 2 more
- ODF4: enables, IPI with ZP3 PMID:23355646; IPI with ZP4 PMID:23355646; IPI with TMBIM6 PMID:28514442; IPI with UniProtKB:A5PKU2 PMID:32296183; 20 more
- USP1: enables, IPI with WDR48 PMID:18082604; IPI with WDR48 PMID:19615732; IPI with WDR48 PMID:24981860; IPI with WDR48 PMID:26388029; 3 more
- UBTD2: enables, IPI with GALT PMID:28514442; IPI with GALT PMID:32296183; IPI with RNF4 PMID:32296183; IPI with ARID5A PMID:32296183; 9 more
- FBXO5: enables, IPI with CDC20 PMID:11988738; IPI with FZR1 PMID:11988738; IPI with BTRC PMID:12791267; IPI with EVI5 PMID:16439210; 12 more
- KIAA0586: enables, IPI with CCP110 PMID:24421332; IPI with CEP76 PMID:24421332
- GOLM1: enables, IPI with DYM PMID:21280149; IPI with EGFR PMID:27569582; IPI with PGRMC1 PMID:32296183; IPI with CLDN4 PMID:32296183; 50 more
- KIAA0408: enables, IPI with SORBS3 PMID:16189514; IPI with VIM PMID:16189514; IPI with GFAP PMID:16189514; IPI with ABI3 PMID:16189514; 31 more
- NHSL2: enables, IPI with NCK2 PMID:28514442; IPI with ABI2 PMID:28514442; IPI with CLIC1 PMID:32296183; IPI with NCK2 PMID:32296183; 27 more
- TREX2: enables, IPI with MESD PMID:32296183
- EFEMP1: enables, IPI with ARAF PMID:12620389; IPI with SGTA PMID:16189514; IPI with ATN1 PMID:16713569; IPI with UniProtKB:Q9WMX2-PRO_0000037551 PMID:18985028; 42 more
- HRH4: enables, IPI with RAMP1 (occurs in plasma membrane) PMID:39083597; IPI with RAMP2 (occurs in plasma membrane) PMID:39083597; IPI with RAMP3 (occurs in plasma membrane) PMID:39083597
- ACOT12: enables, IPI with ZBTB8A PMID:28514442; IPI with ACOT7 PMID:32296183; IPI with PAX6 PMID:32296183; IPI with NAA10 PMID:32296183; 7 more
- FGD5: enables, IPI with SUV39H1 PMID:23455924; IPI with PRPF40A PMID:32814053; IPI with LAMP2 PMID:32814053; IPI with CASP6 PMID:32814053; 2 more
- ACAA2: enables, IPI with BNIP3 PMID:18371312
- WLS: enables, IPI with VPS35 PMID:18160348; IPI with UniProtKB:Q9EQH3 PMID:18160348; IPI with OPRM1 (occurs in cytoplasm; occurs in plasma membrane) PMID:20214800; IPI with WNT7A PMID:22784633; 18 more
- GMPR: enables, IPI with GMPR2 PMID:33961781
- TM2D2: enables, IPI with GJB2 PMID:32296183
- MARCHF6: enables, IPI with RGS2 PMID:25766235; IPI with ADGRE2 PMID:32296183
- PABPC3 (poly(A) binding protein cytoplasmic 3): enables, IPI with TENT5D PMID:32296183; IPI with WFS1 PMID:32814053; IPI with JPH3 PMID:32814053
- BRPF3: enables, IPI with NCK1 PMID:17474147; IPI with TSG101 PMID:32296183; IPI with HRAS PMID:32814053; IPI with LMNA PMID:32814053; 12 more
- DAZL: enables, IPI with DAZ2 PMID:10857750; IPI with DAZAP2 PMID:10857750; IPI with DAZ4 PMID:10857750; IPI with DAZAP1 PMID:10857750; 4 more
- BCL3: enables, IPI with PIR PMID:10362352; IPI with LCK PMID:16099425; IPI with BCL10 PMID:16280327; IPI with BCL10 (occurs in nucleus) PMID:16280327; 2 more
- CACNB2 (calcium voltage-gated channel auxiliary subunit beta 2): enables, IPI with UniProtKB:O88667 PMID:17525370; IPI with CACNA1C PMID:18535142; IPI with CAMK2A PMID:28130356; IPI with PRMT5 PMID:32296183; 3 more
- PGLS (6-phosphogluconolactonase): enables, IPI with TERF2IP PMID:21044950; IPI with BLMH PMID:32296183
- MUC2: enables, IPI with AGR2 PMID:19359471; IPI with FCGBP PMID:19432394; IPI with AGR2 PMID:34237462
- KHSRP: enables, IPI with ZFP36 PMID:16126846; IPI with UniProtKB:P63101 PMID:17437629; IPI with UniProtKB:P63101 PMID:19198587; IPI with DICER1 PMID:19458619
- EDF1: enables, IPI with TBP PMID:10567391; IPI with UniProtKB:Q04752 PMID:10567391; IPI with NR5A1 PMID:10567391; IPI with NR5A2 PMID:12040021; 11 more
- PRSS53 (serine protease 53): enables, IPI with UBAP2 PMID:32296183
- B3GNT5: enables, IPI with DCDC2 PMID:32296183
- IGSF9: enables, IPI with CYB5B PMID:32296183; IPI with TMEM65 PMID:32296183; IPI with PAQR5 PMID:32296183
- KISS1R: enables, IPI with KISS1 PMID:11387329; IPI with GNAQ PMID:18772143; IPI with PPP2CA PMID:18977201; IPI with RAMP1 (occurs in plasma membrane) PMID:39083597; 2 more
- ARHGAP32: enables, IPI with FYN PMID:12788081; IPI with SFN PMID:15778465; IPI with NCK2 PMID:25416956; IPI with TLE5 PMID:25416956; 9 more
- TMEM276 (transmembrane protein 276): enables, IPI with KPNA3 PMID:32296183; IPI with SDCBP PMID:32296183; IPI with NOTCH2NLC PMID:32296183; IPI with PVR PMID:32296183; 3 more
- CHTF18: enables, IPI with RAD21 PMID:12930902; IPI with SMC1A PMID:12930902; IPI with DDX11 PMID:18499658
- GPATCH4: enables, IPI with KASH5 PMID:25416956; IPI with CEP70 PMID:25416956; IPI with KASH5 PMID:32296183; IPI with CEP70 PMID:32296183
- ABCA12: enables, IPI with ABCA1 (occurs in cytoplasm; occurs in plasma membrane) PMID:23931754
- SLC27A4: enables, IPI with TENT5B PMID:32296183; IPI with YARS1 PMID:32814053; IPI with SPRED1 PMID:32814053
- LYPLAL1: enables, IPI with CT55 PMID:32296183
- JSRP1: enables, IPI with LAT PMID:32296183; IPI with CDS2 PMID:32296183; IPI with TMBIM6 PMID:32296183; IPI with MS4A13 PMID:32296183; 4 more
- IL21: enables, IPI with ASPH PMID:32296183
- MOB3C: enables, IPI with TDO2 PMID:25416956; IPI with NT5C2 PMID:25416956; IPI with TFCP2 PMID:25416956; IPI with TNIP1 PMID:25416956; 14 more
- MN1: enables, IPI with ZBTB24, PBX1, PKNOX1, RING1 PMID:31839203
- FXN: enables, IPI with FECH PMID:15123683; IPI with SDHB PMID:15961414; IPI with SDHA PMID:15961414; IPI with HSPA9 PMID:26702583; 13 more
- CCDC43: enables, IPI with TINF2 PMID:21044950; IPI with KLHL2 PMID:25416956
- PARN: enables, IPI with DHX36 PMID:14731398; IPI with CSTF2 PMID:20379136; IPI with NCBP1 PMID:20379136; IPI with BARD1 PMID:20379136; 1 more
- SNRPC: enables, IPI with TIA1 PMID:12486009; IPI with TIA1 (occurs in nucleus) PMID:12486009; IPI with SF3A2 PMID:17332742; IPI with RBM10 PMID:22365833; 60 more
- MAZ: enables, IPI with DCC PMID:11527412; IPI with UniProtKB:P70211 PMID:11527412; IPI with UniProtKB:Q91562 PMID:11527412; IPI with APOD PMID:28514442; 4 more
- DNAJB11: enables, IPI with HSPA5 PMID:18923428; IPI with HSPA5 PMID:20335166; IPI with UniProtKB:Q8ZQQ2 PMID:20335166; IPI with UniProtKB:Q8ZQQ2 (occurs in host cell endoplasmic reticulum) PMID:20335166; 7 more
- PTRH2: enables, IPI with TLE5 PMID:15006356; IPI with PTK2 PMID:21383007; IPI with TLE5 PMID:22952044; IPI with CD7 PMID:28514442; 1 more
- RBBP7 (RB binding protein 7, chromatin remodeling factor): enables, IPI with UniProtKB:P62799 PMID:18571423; IPI with UniProtKB:P62805 (occurs in nucleus) PMID:18571423; IPI with TAL1 PMID:19497860; IPI with MTA2 PMID:19703393; 24 more
- ZBTB17: enables, IPI with HCFC1 PMID:12244100; IPI with MAGEA4 (occurs in nucleus) PMID:14739298; IPI with MYC PMID:16352593; IPI with MYC PMID:18923429; 7 more
- FAM234A: enables, IPI with SLC16A2 PMID:35271311; IPI with SLC16A2 PMID:40355756
- CD40LG: enables, IPI with CD28 PMID:15067037; IPI with ITGB3, ITGAV PMID:31331973; IPI with ITGB1, ITGA5 PMID:31331973; IPI with CD40 PMID:31331973
- CLEC11A: enables, IPI with UBQLN2 PMID:32296183; IPI with WFS1 PMID:32814053; IPI with TTR PMID:32814053; IPI with NEFL PMID:32814053; 2 more
- PROS1: enables, IPI with PRKCA PMID:32814053; IPI with YWHAG PMID:32814053; IPI with PPIA PMID:32814053; IPI with SETDB1 PMID:32814053; 4 more
- PIEZO1: enables, IPI with TFF1 (occurs in cytoplasm) PMID:24798994; IPI with CYP20A1 PMID:28514442; IPI with CYP20A1 PMID:33961781
- TRPC5: enables, IPI with SESTD1 PMID:20164195; IPI with PLSCR1 PMID:32110987; IPI with GRID2IP PMID:36115835; IPI with MPDZ PMID:36115835; 19 more
- SERPIND1: enables, IPI with VAT1L PMID:28514442; IPI with VAT1L PMID:33961781
- TPP1: enables, IPI with CLN5 PMID:12134079; IPI with PPT1 PMID:17237713; IPI with CLN3 PMID:17237713; IPI with TERT PMID:17237767; 16 more
- TIMP1 (TIMP metallopeptidase inhibitor 1): enables, IPI with CD63 PMID:16917503; IPI with COL5A1 PMID:20979576; IPI with MMP9 PMID:2251898; IPI with CD63 PMID:28030805; 1 more
- AMPD2: enables, IPI with TERF1 PMID:21044950; IPI with CCNDBP1 PMID:25416956; IPI with CCNDBP1 PMID:31515488; IPI with AMPD1 PMID:32296183; 4 more
- IL19: enables, IPI with IL20RB PMID:22802649
- RPS6KA6: enables, IPI with SPRED2 PMID:32296183
- DYRK3: enables, IPI with GORASP2 PMID:32296183
- CNTN1: enables, IPI with PTPRZ1 PMID:21969550; IPI with CNTNAP2 (occurs in cell surface) PMID:26721881; IPI with MCAM PMID:32822567; IPI with NRCAM PMID:32822567; 3 more
- RPL35A: enables, IPI with UniProtKB:P19712-PRO_0000038050 PMID:24965446; IPI with PRKCA PMID:32814053; IPI with YWHAG PMID:32814053; IPI with SETDB1 PMID:32814053; 2 more
- TMEM120A: enables, IPI with LEPROT PMID:32296183; IPI with STX2 PMID:32296183; IPI with BIK PMID:32296183; IPI with AQP6 PMID:32296183; 21 more
- RPH3A: enables, IPI with CASK PMID:11377421; IPI with RAB3A PMID:15207266; IPI with SNCA PMID:15207266; IPI with RAB27B PMID:32296183
- NEURL1 (neuralized E3 ubiquitin protein ligase 1): enables, IPI with YWHAE PMID:36931259
- HBE1: enables, IPI with HBZ PMID:11159543; IPI with UniProtKB:P69905 PMID:11159543; IPI with HBZ PMID:32296183; IPI with HBQ1 PMID:32296183; 2 more
- SPAG9: enables, IPI with ARF6 PMID:19644450; IPI with ARF1 PMID:19644450; IPI with UniProtKB:P62331 PMID:22522702; IPI with EXOC4 (occurs in cytoplasm) PMID:25244576; 2 more
- DMPK: enables, IPI with PLN PMID:15598648; IPI with ATXN1 PMID:16713569; IPI with LMNA PMID:21949239; IPI with ATXN1 PMID:32814053
- IGHMBP2: enables, IPI with ABT1 PMID:19299493; IPI with RUVBL2 PMID:19299493; IPI with RUVBL1 PMID:19299493
- H2AC11: enables, IPI with YWHAZ PMID:15161933; IPI with IL33 PMID:18688256; IPI with UniProtKB:Q9DUM3 PMID:18688256; IPI with YWHAZ PMID:20618440; 5 more
- MT-ND2: enables, IPI with ECSIT, NDUFAF1 PMID:32320651; IPI with COA1 PMID:32320651; IPI with TMEM242 PMID:33753518
- SUCLA2 (succinate-CoA ligase ADP-forming subunit beta): enables, IPI with ALAS2 PMID:10727444; IPI with ALAS2 PMID:14643893; IPI with ARL6IP1 PMID:26871637; IPI with AGTRAP PMID:26871637; 10 more
- HIRA: enables, IPI with NFU1 PMID:11342215; IPI with ASF1B PMID:16980972; IPI with ASF1A PMID:16980972; IPI with UBN2 PMID:19029251; 11 more
- IFIT1: enables, IPI with IFIT3 PMID:16189514; IPI with UniProtKB:P04014 PMID:19008854; IPI with UniProtKB:P06789 PMID:19008854; IPI with UniProtKB:P17382 PMID:19008854; 11 more
- KCNV2: enables, IPI with ANKRD28 PMID:32296183; IPI with KCNB1 PMID:34535971
- RAB14 (RAB14, member RAS oncogene family): enables, IPI with RBSN PMID:16034420; IPI with UniProtKB:P0C045 PMID:16237761; IPI with OCRL PMID:16902405; IPI with EXOC5 PMID:25416956; 5 more
- MYCNOS: enables, IPI with MYCN, GSK3B PMID:24391509; IPI with GSK3B PMID:24391509
- HOXB9 (homeobox B9): enables, IPI with BTG1 PMID:10617598; IPI with SAT1 PMID:16189514; IPI with MDFI PMID:16189514; IPI with SAT1 PMID:19060904; 51 more
- BSDC1: enables, IPI with EMP3 PMID:30614533; IPI with GABARAPL2 PMID:32296183; IPI with GABARAPL1 PMID:32296183; IPI with TRAPPC2L PMID:32296183
- ANKDD1A: enables, IPI with HIF1AN PMID:33961781
- COX5B (cytochrome c oxidase subunit 5B): enables, IPI with HTT PMID:17500595; IPI with TRIM23 PMID:21516116; IPI with TASOR2 PMID:21516116; IPI with IHO1 PMID:21516116; 40 more
- DZIP1: enables, IPI with DAZ1 PMID:15081113; IPI with PPP2R5A PMID:21878643; IPI with PPP2R5E PMID:21878643; IPI with GLI3 PMID:23955340; 6 more
- RUSC1-AS1: enables, IPI with PSMA3 PMID:25416956; IPI with KIF1B PMID:32814053; IPI with WFS1 PMID:32814053; IPI with HSPB1 PMID:32814053; 14 more
- VWF: enables, IPI with GP1BB PMID:11943773; IPI with GP1BA PMID:12183630; IPI with GP1BA PMID:15039442; IPI with ADAMTS13 PMID:16221672; 13 more
- CEP83: enables, IPI with IFT20 PMID:23530209; IPI with CEP164 PMID:23530209; IPI with CBFA2T2 PMID:32296183; IPI with YES1 PMID:32296183; 5 more
- GLYR1: enables, IPI with KDM1B PMID:23260659; IPI with CCNC PMID:25416956; IPI with FHL2 PMID:25416956; IPI with CFAP206 PMID:25416956; 18 more
- GTPBP1: enables, IPI with C7orf25 PMID:32296183
- PPT1: enables, IPI with TPP1 PMID:17237713; IPI with UniProtKB:Q3UMW8 PMID:19941651; IPI with UniProtKB:Q76RH3 PMID:25544563; IPI with PIAS1 PMID:32814053; 6 more
- TFIP11: enables, IPI with DISC1 PMID:17043677; IPI with XRCC4 PMID:17389648; IPI with PINX1 PMID:17389648; IPI with ZSCAN12 PMID:21516116; 310 more
- POLR3A: enables, IPI with PKP2 PMID:11416169; IPI with PTGES3 PMID:25036637; IPI with RPAP3 PMID:25036637; IPI with PFDN2 PMID:25036637; 5 more
- BTBD16: enables, IPI with ROPN1 PMID:32296183
- IRAK1: enables, IPI with TOLLIP PMID:10854325; IPI with IRAK1 PMID:11397809; IPI with TOLLIP PMID:11397809; IPI with TRAF6 PMID:11397809; 27 more
- C20orf173: enables, IPI with HGS PMID:32296183
- PRDX1: enables, IPI with SESN2 PMID:15105503; IPI with SESN1 PMID:15105503; IPI with AR PMID:17909037; IPI with SRXN1 PMID:18172504; 10 more
- NELFE: enables, IPI with NELFB PMID:12612062; IPI with NELFB PMID:14667819; IPI with NELFB PMID:20211142; IPI with NELFB PMID:24981860; 9 more
- CMTM3: enables, IPI with MOB3C PMID:25416956; IPI with MOB1A PMID:25416956; IPI with LEUTX PMID:32296183; IPI with GJB1 PMID:32296183; 17 more
- TCEAL4: enables, IPI with PEX1 PMID:32814053; IPI with WFS1 PMID:32814053
- SLC12A3: enables, IPI with KLHL3 PMID:22406640
- GPI: enables, IPI with TAMM41 PMID:27499296
- TTLL2: enables, IPI with HERC3 PMID:28514442; IPI with HERC3 PMID:33961781
- NKX2-2: enables, IPI with RNF220 PMID:30177510
- LRRC40: enables, IPI with PGK2 PMID:28514442; IPI with DNAL1 PMID:32296183; IPI with PGK2 PMID:33961781
- ARL1: enables, IPI with ARFIP1 PMID:22981988; IPI with ARFIP1 PMID:35271311
- AGL: enables, IPI with NHLRC1 PMID:17908927; IPI with STBD1 PMID:24837458
- UBAP1: enables, IPI with PPIC PMID:25416956
- NPBWR2: enables, IPI with NPW PMID:12401809; IPI with NPB PMID:12401809; IPI with PSMA3 PMID:25416956; IPI with KRTAP5-9 PMID:25416956; 17 more
- STH: enables, IPI with PRDX6 PMID:16186110; IPI with VPS37C PMID:32296183; IPI with FRS3 PMID:32296183; IPI with TLX3 PMID:32296183; 13 more
- SOD3 (superoxide dismutase 3): enables, IPI with FBLN5 PMID:15528465; IPI with ATP7A PMID:16371425; IPI with SGTA PMID:25416956; IPI with ASPH PMID:32296183; 5 more
- TAS2R19: enables, IPI with PGRMC2 PMID:32296183; IPI with PVR PMID:32296183; IPI with TYW1B PMID:32296183; IPI with MMGT1 PMID:32296183; 3 more
- ZNF268: enables, IPI with IKBKB PMID:23091055; IPI with CHUK PMID:23091055; IPI with TRIM28 PMID:23665872
- CX3CL1: enables, IPI with ITGB3 PMID:23125415; IPI with ITGB3 PMID:24789099; IPI with ITGB1 PMID:24789099; IPI with UniProtKB:P69332 PMID:25745166; 3 more
- ERAP1: enables, IPI with ERAP2 (occurs in endoplasmic reticulum) PMID:15908954; IPI with RBMX PMID:18445477
- CUL5: enables, IPI with CAND1 PMID:12504025; IPI with ASB12 PMID:16325183; IPI with ASB2 PMID:16325183; IPI with ASB7 PMID:16325183; 57 more
- OR4F16 (olfactory receptor family 4 subfamily F member 16): enables, IPI with UBTFL1 PMID:32296183
- COA6 (cytochrome c oxidase assembly factor 6): enables, IPI with SCO2 PMID:25959673; IPI with MT-CO2 PMID:25959673; IPI with SCO1 PMID:26160915; IPI with COX20 PMID:28330871; 5 more
- SLC26A5: enables, IPI with UBE2J1 PMID:32296183; IPI with MYH1 PMID:39482536
- BCL7B: enables, IPI with TERF2IP PMID:21044950; IPI with MAGEA6 PMID:25416956; IPI with MAGEA3 PMID:32296183; IPI with MAGEA6 PMID:32296183
- EPHA10 (EPH receptor A10): enables, IPI with EFNA3 PMID:15777695; IPI with EFNA4 PMID:15777695; IPI with EFNA5 PMID:15777695; IPI with TFCP2 PMID:25416956; 3 more
- COP1: enables, IPI with DET1 PMID:14739464; IPI with MTA1 PMID:19805145; IPI with SFN PMID:20843328; IPI with ETV1 PMID:21572435; 8 more
- CXorf66: enables, IPI with LAT PMID:32296183; IPI with STX10 PMID:32296183; IPI with EMD PMID:32296183; IPI with ASPH PMID:32296183; 8 more
- MTRR (5-methyltetrahydrofolate-homocysteine methyltransferase reductase): enables, IPI with MTR PMID:17288554; IPI with MTR PMID:27771510; IPI with MMADHC PMID:27771510; IPI with MMACHC PMID:27771510
- RTRAF: enables, IPI with UniProtKB:P31343 PMID:11507205; IPI with NIN PMID:15147888; IPI with NIN (occurs in centrosome) PMID:15147888; IPI with GLP1R PMID:23864651; 15 more
- FUNDC1: enables, IPI with MAP1LC3B (occurs in mitochondrion) PMID:20562859; IPI with MAP1LC3A PMID:20562859; IPI with GABARAP PMID:22267086; IPI with MAP1LC3B PMID:22267086; 19 more
- CLDN9: enables, IPI with CD81 PMID:20375010; IPI with OCLN PMID:20375010; IPI with MAL PMID:32296183; IPI with IGFBP5 PMID:32296183; 39 more
- SLC16A3: enables, IPI with UniProtKB:P26453 PMID:10921872; IPI with NR2C2AP PMID:25416956; IPI with FAM9B PMID:25416956; IPI with BANP PMID:25416956; 44 more
- CDC5L: enables, IPI with TTF2 PMID:12927788; IPI with ORC2 PMID:15232106; IPI with KDM1A PMID:17043677; IPI with SPTBN1 PMID:17043677; 59 more
- TENT5A: enables, IPI with ATXN1 PMID:16713569; IPI with ATXN1 PMID:23275563; IPI with SYK PMID:25814554; IPI with SH2D2A PMID:25814554; 1 more
- PTGR2: enables, IPI with BEND5 PMID:32296183
- EPS15: enables, IPI with ITSN1 PMID:10064583; IPI with UniProtKB:Q9R0X4 PMID:10383425; IPI with UBQLN1 PMID:16159959; IPI with SH3BP4 PMID:16325581; 25 more
- FSTL5: enables, IPI with PYCARD PMID:24407287; IPI with SDK2 PMID:32822567
- MRPL35 (mitochondrial ribosomal protein L35): enables, IPI with RHBDD2 PMID:32296183
- HMGB3: enables, IPI with TERF2IP PMID:21044950; IPI with SDCBP PMID:25416956; IPI with SDCBP PMID:31515488; IPI with SDCBP PMID:32296183; 4 more
- FRMD8: enables, IPI with GRAMD2B PMID:25416956; IPI with PLEKHF2 PMID:25416956; IPI with RHBDF2, RHBDF1 PMID:29897333; IPI with ADAM17, RHBDF2, UniProtKB:Q80WQ6, RHBDF1 PMID:29897336; 7 more
- NOP58: enables, IPI with NOP56 PMID:17636026; IPI with ZNHIT6 PMID:17636026; IPI with PIH1D1 PMID:17636026; IPI with NUFIP1 PMID:17636026; 9 more
- TEC: enables, IPI with STAP1 PMID:10518561; IPI with MET PMID:24728074; IPI with GAB1 PMID:24728074; IPI with ADAM8 PMID:25825872; 1 more
- CD274: enables, IPI with CD80 PMID:18585785; IPI with CD80 PMID:20587542; IPI with PDCD1 PMID:20587542; IPI with PDCD1LG2 PMID:20587542; 17 more
- ABRAXAS1: enables, IPI with BRCA1 PMID:17525340; IPI with UIMC1 PMID:17525340; IPI with BRCA1 PMID:17643121; IPI with UIMC1 PMID:17643121; 18 more
- ELOC: enables, IPI with ELOB PMID:10205047; IPI with UniProtKB:Q9V3C1 PMID:10851083; IPI with ELOB PMID:12004076; IPI with ELOB PMID:12050673; 48 more
- GRM4: enables, IPI with RAMP1 (occurs in plasma membrane) PMID:39083597; IPI with RAMP2 (occurs in plasma membrane) PMID:39083597; IPI with RAMP3 (occurs in plasma membrane) PMID:39083597
- SLC19A4P: enables, IPI with BANP PMID:32296183
- NFS1: enables, IPI with ISCU PMID:11060020; IPI with ISCU PMID:16527810; IPI with MOCS3 PMID:18650437; IPI with LYRM4 PMID:18650437; 12 more
- BTLA: enables, IPI with PTPN6 PMID:14652006; IPI with PTPN11 PMID:14652006; IPI with TNFRSF14 PMID:21982860; IPI with TNFRSF14 PMID:27152329; 1 more
- ATP1A4: enables, IPI with ATP1B1 (occurs in sperm) PMID:16861705; IPI with ATP1B3 (occurs in sperm) PMID:16861705; IPI with UniProtKB:P78358 PMID:32296183; IPI with RIC8A PMID:32296183
- SPSB1: enables, IPI with UniProtKB:P09052 PMID:20561531; IPI with PAWR PMID:20561531; IPI with NOS2 PMID:21199876; IPI with ELOC PMID:21199876; 23 more
- BTNL9: enables, IPI with UPK2 PMID:32296183; IPI with CYB5B PMID:32296183; IPI with TNF PMID:32296183; IPI with CXCL9 PMID:32296183; 12 more
- C7orf25: enables, IPI with UniProtKB:B2RDX5 PMID:25416956; IPI with TARS1 PMID:25416956; IPI with GTPBP1 PMID:32296183; IPI with RANBP2 PMID:37219487
- SPATS1: enables, IPI with ZIC1 PMID:32296183; IPI with KCTD9 PMID:32296183; IPI with MISP PMID:32296183; IPI with CTNNA3 PMID:32296183; 21 more
- LYL1: enables, IPI with NFKB1 PMID:10023675; IPI with CREB1 PMID:18160048; IPI with EP300 PMID:18160048
- GTF2A1: enables, IPI with TBPL1 PMID:24835508; IPI with NFYA PMID:25416956; IPI with GTF2A2 PMID:25416956; IPI with TBP PMID:28514442; 22 more
- FAM241A: enables, IPI with CLEC10A PMID:33961781
- RPL39L: enables, IPI with CCNDBP1 PMID:25416956; IPI with CCNDBP1 PMID:31515488
- SVOPL: enables, IPI with TMEM42 PMID:32296183
- CBX8: enables, IPI with KAT5 PMID:16169070; IPI with CBX4 PMID:17332741; IPI with UniProtKB:P35226 PMID:17332741; IPI with PHC2 PMID:17332741; 146 more
- MBL2: enables, IPI with MASP2 PMID:11290788; IPI with MASP1 PMID:11290788; IPI with MASP1 PMID:11485744; IPI with MASP2 PMID:15117939; 27 more
- C6orf58: enables, IPI with ANXA1 PMID:32814053; IPI with CALR PMID:32814053; IPI with DLST PMID:32814053; IPI with NEK7 PMID:32814053
- GPR6: enables, IPI with GRID2IP PMID:36115835; IPI with MPDZ PMID:36115835; IPI with DLG4 PMID:36115835; IPI with TJP1 PMID:36115835; 18 more
- CARD16: enables, IPI with CARD18 PMID:11536016; IPI with CASP9 PMID:11821383; IPI with CARD18 PMID:15383541
- CHMP4A: enables, IPI with CHMP2A PMID:14505570; IPI with PDCD6IP PMID:14505570; IPI with CHMP4C PMID:14505570; IPI with VPS4A PMID:14505570; 19 more
- LMX1B: enables, IPI with LDB1 PMID:12792813; IPI with PAX2 PMID:15785774; IPI with LDB1 PMID:20211142; IPI with SSBP3 PMID:20211142; 10 more
- ARVCF: enables, IPI with FRMPD2 PMID:19706687; IPI with ERBIN PMID:24550280; IPI with DDX5 PMID:24644279; IPI with HNRNPH2 PMID:24644279; 27 more
- ECRG4: enables, IPI with UBQLN2 PMID:32296183; IPI with WFS1 PMID:32814053
- PIGG (phosphatidylinositol glycan anchor biosynthesis class G (EMM blood group)): enables, IPI with GLP1R PMID:23864651
- SFXN5: enables, IPI with STOM PMID:32296183; IPI with AQP6 PMID:32296183; IPI with EBP PMID:32296183; IPI with TMPPE PMID:32296183; 6 more
- CLDN12: enables, IPI with OCLN PMID:20375010; IPI with UniProtKB:A5PKU2 PMID:32296183
- AP5Z1: enables, IPI with AP5B1 PMID:20613862; IPI with ZFYVE26 PMID:20613862; IPI with SPG11 PMID:20613862; IPI with AP5S1 PMID:20613862; 4 more
- NPPB (natriuretic peptide B): enables, IPI with PSMA3 PMID:25416956; IPI with KRTAP10-9 PMID:25416956; IPI with KRT40 PMID:25416956; IPI with NOTCH2NLA PMID:25416956; 4 more
- RAB6B: enables, IPI with APBA1 PMID:23737971; IPI with COG6 PMID:27107012; IPI with SH2B2 PMID:32296183; IPI with RAP1GDS1 PMID:32296183; 4 more
- FBXW4: enables, IPI with SKP1 PMID:22632967; IPI with SKP1 PMID:27705803; IPI with PRKN PMID:32814053; IPI with SKP1 PMID:33961781
- TMEM115: enables, IPI with LMAN1 PMID:24806965; IPI with COPB1 PMID:24806965; IPI with COG3 PMID:24806965; IPI with SYNE4 PMID:25416956; 12 more
- ATP10B: enables, IPI with CDC50A PMID:21914794; IPI with CDC50A PMID:25947375; IPI with CDC50A PMID:32172343
- KLB: enables, IPI with FGF21 PMID:19059246
- BCL6B: enables, IPI with SULT4A1 PMID:28514442; IPI with SULT4A1 PMID:33961781
- ZNF275: enables, IPI with KRTAP10-9 PMID:32296183; IPI with RNF4 PMID:32296183; IPI with RBM10 PMID:32296183; IPI with ZNF792 PMID:32296183; 7 more
- ATP13A2: enables, IPI with GAK PMID:22645275; IPI with BNIP3L PMID:22645275; IPI with YIF1A PMID:22645275; IPI with HSPA8 PMID:22645275; 4 more
- CCDC198: enables, IPI with TRIM27 PMID:25416956; IPI with GOLGA2 PMID:25416956; IPI with TRAF2 PMID:25416956; IPI with TRAF1 PMID:25416956; 12 more
- CHPF (chondroitin polymerizing factor): enables, IPI with PRKN PMID:22082830
- NCR1: enables, IPI with VIM PMID:17056548; IPI with CFP PMID:28480349; IPI with TMEM50B PMID:32296183; IPI with UniProtKB:Q08AM2 PMID:32296183; 1 more
- LRCH1: enables, IPI with DOCK8 PMID:24255178; IPI with DOCK7 PMID:24255178; IPI with DOCK8 PMID:25416956; IPI with DOCK8 PMID:28028151; 9 more
- ADGRE5: enables, IPI with CD55 PMID:11297558; IPI with THY1 PMID:22210915; IPI with CD55 PMID:35922511; IPI with GRID2IP PMID:36115835; 23 more
- CD99: enables, IPI with UniProtKB:O52302 PMID:20374249
- HBZ: enables, IPI with HBE1 PMID:11159543; IPI with HBB PMID:11159543; IPI with HBD PMID:25416956; IPI with KRTAP10-7 PMID:25416956; 26 more
- NFYB: enables, IPI with NFYC PMID:12401788; IPI with NFYA (occurs in CCAAT-binding factor complex; occurs in nucleus) PMID:15243141; IPI with DRAP1 PMID:16189514; IPI with TP53 PMID:16959611; 22 more
- TAF6L: enables, IPI with TAF9 PMID:16713569; IPI with TAF9 PMID:25416956; IPI with TAF9B PMID:25416956; IPI with TAF9B PMID:28514442; 6 more
- CAMSAP1 (calmodulin regulated spectrin associated protein 1): enables, IPI with PRKAR1B PMID:32296183; IPI with UniProtKB:P78358 PMID:32296183
- AIMP2: enables, IPI with DARS1 PMID:16189514; IPI with BRME1 PMID:16189514; IPI with FHL3 PMID:16189514; IPI with KARS1 PMID:16189514; 77 more
- NFE2L1: enables, IPI with MAFG PMID:20102225; IPI with CREBZF PMID:20102225; IPI with KEAP1 PMID:21988832; IPI with MAFG PMID:23661758; 8 more
- LCE2A: enables, IPI with UniProtKB:G2XKQ0 PMID:25416956; IPI with RGS20 PMID:25416956; IPI with KRTAP5-9 PMID:25416956; IPI with OTX1 PMID:25416956; 54 more
- ZNF480: enables, IPI with CCNDBP1 PMID:32296183
- CPNE5: enables, IPI with CPNE8 PMID:40205054
- DGKZ: enables, IPI with PIP5K1A PMID:15157668; IPI with RB1 PMID:16286473; IPI with RBL1 PMID:16286473; IPI with RBL2 PMID:16286473; 41 more
- LINC02875: enables, IPI with TRAF2 PMID:25416956
- LRP2: enables, IPI with DLG4 (occurs in plasma membrane) PMID:12713445; IPI with DLG2 PMID:12713445; IPI with DLG3 PMID:12713445; IPI with BIRC5 PMID:23825075; 3 more
- E2F2: enables, IPI with RB1 PMID:12502741; IPI with RB1 PMID:16360038; IPI with TFDP1 PMID:16360038; IPI with TFDP3 PMID:17062573; 5 more
- TYMP: enables, IPI with MESD PMID:32296183; IPI with ZMYND12 PMID:32296183
- CSF1: enables, IPI with CSF1R PMID:22153499; IPI with UniProtKB:P09581 PMID:22153499; IPI with CSF1R PMID:22483114; IPI with UniProtKB:P09581 PMID:22826234; 13 more
- DCK: enables, IPI with DGUOK PMID:33961781; IPI with DGUOK PMID:40205054
- ATP6V0D2: enables, IPI with ATP6V1F PMID:18752060; IPI with ATP6V1D PMID:18752060; IPI with CRX PMID:32296183; IPI with POMC PMID:32296183; 13 more
- SPIRE2: enables, IPI with HGS PMID:32296183
- KRT34: enables, IPI with UniProtKB:A0A1B0GWI1 PMID:32296183; IPI with UniProtKB:A2BDD9 PMID:32296183; IPI with CFAP90 PMID:32296183; IPI with CLEC18A PMID:32296183; 243 more
- SAP30L: enables, IPI with HMBOX1 PMID:25416956; IPI with DVL3 PMID:32296183
- KRTAP10-11: enables, IPI with PLSCR1 PMID:25416956; IPI with SPRY2 PMID:25416956; IPI with GLRX3 PMID:25416956; IPI with KRTAP5-9 PMID:25416956; 41 more
- SLC12A2 (solute carrier family 12 member 2): enables, IPI with OXSR1 PMID:17721439; IPI with EZR PMID:22570591; IPI with EZR PMID:24555568
- CD82: enables, IPI with VANGL1 PMID:15205336; IPI with TIMP1 (occurs in cell surface) PMID:28030805; IPI with FFAR2 PMID:32296183; IPI with KLRC1 PMID:32296183; 1 more
- ANKS3: enables, IPI with ANKS6 PMID:24998259; IPI with NEK7 PMID:26188091
- GATC: enables, IPI with QRSL1 PMID:19805282; IPI with SRSF11 PMID:25416956; IPI with CYP4V2 PMID:28514442; IPI with QRSL1 PMID:28514442; 8 more
- PTGFRN: enables, IPI with CD9 PMID:11278880; IPI with CD9 PMID:23091066; IPI with CD9 PMID:23289620; IPI with CD9 PMID:26686862; 2 more
- MGA: enables, IPI with MAX PMID:20936779; IPI with CBX3 PMID:20936779; IPI with MAX PMID:21988832; IPI with MAX PMID:24981860; 6 more
- WDR31: enables, IPI with HIP1 PMID:32814053; IPI with UBB PMID:32814053; IPI with LAMP2 PMID:32814053; IPI with COMT PMID:32814053; 1 more
- CZIB: enables, IPI with CCS PMID:30260988
- ABCG4: enables, IPI with ABCG1 PMID:16870176; IPI with ABCG1 PMID:27228027; IPI with TMEM50A PMID:32296183; IPI with GPR152 PMID:32296183; 3 more
- PRSS8: enables, IPI with SERPINE2 PMID:19911255
- CDKN3: enables, IPI with CDK2 PMID:11463386; IPI with CDK2 PMID:15530371; IPI with MS4A3 PMID:15671017; IPI with CDK2 PMID:24218572; 6 more
- RLN1 (relaxin 1): enables, IPI with GOLGA6L9 PMID:32296183; IPI with MID2 PMID:32296183
- LGI1: enables, IPI with ADAM23 PMID:20463223; IPI with RTN4R PMID:20463223; IPI with ADAM22 PMID:20463223; IPI with ADAM22 PMID:27066583
- PLEKHM2: enables, IPI with UniProtKB:Q56061 PMID:15905402; IPI with RAB9A PMID:18787122; IPI with UniProtKB:Q56061 PMID:18787122; IPI with UniProtKB:A0A0F6B063 PMID:18996344; 7 more
- FKBP3: enables, IPI with MDM2 PMID:19166840; IPI with PARP2 PMID:21812934
- GSPT2: enables, IPI with PABPC1 PMID:14685257; IPI with PABPC1 PMID:18447585; IPI with ETF1 PMID:18447585; IPI with UPF1 PMID:18447585; 7 more
- GALNT11: enables, IPI with GSC2 PMID:32296183; IPI with SGTB PMID:32296183
- SLX4IP: enables, IPI with SLX4 PMID:19596235
- ARL2: enables, IPI with TBCD PMID:10831612; IPI with ARL2BP PMID:11847227; IPI with PDE6D PMID:16189514; IPI with ARL2BP PMID:18234692; 27 more
- FAM180B: enables, IPI with CMTM2 PMID:32296183
- USH1C (USH1 protein network component harmonin): enables, IPI with USHBP1 PMID:11311560; IPI with USH2A (occurs in nucleus) PMID:16301216; IPI with ADGRV1 (occurs in cytoplasm) PMID:16301216; IPI with DOCK4 PMID:16464467; 68 more
- SLX1A: enables, IPI with SLX4 PMID:19595721; IPI with SLX4 PMID:19596235; IPI with SLX4 (occurs in nucleus) PMID:19596235; IPI with SLX4 PMID:19596236; 1 more
- IFIT1B: enables, IPI with IFIT3 PMID:21642987; IPI with IFIT3 PMID:32296183
- TP53INP1: enables, IPI with GABARAP PMID:22421968; IPI with GABARAPL2 PMID:22421968; IPI with UniProtKB:Q6XVN8 PMID:22421968; IPI with GABARAP PMID:22470510; 11 more
- INTS6: enables, IPI with POLR2A PMID:16239144; IPI with MCM7 (occurs in nucleoplasm) PMID:17310990
- FAM114A1 (family with sequence similarity 114 member A1): enables, IPI with RAB2A PMID:25416956; IPI with AGTRAP PMID:25416956; IPI with RAB2B PMID:25416956; IPI with CMTM5 PMID:25416956; 10 more
- CYLD: enables, IPI with RIGI PMID:18636086; IPI with MAVS PMID:18636086; IPI with SPATA2 PMID:19615732; IPI with TUBA1A PMID:19893491; 10 more
- PIP4K2C: enables, IPI with PIP5K1A PMID:31091439; IPI with KRAS PMID:35839996
- CLCF1: enables, IPI with CRLF1 PMID:10966616; IPI with CRLF1 PMID:16782820; IPI with CNTFR PMID:16782820; IPI with CNTFR (occurs in intracellular anatomical structure) PMID:26858303; 4 more
- NR2C1: enables, IPI with ESR1 PMID:12093804; IPI with NR2C2 PMID:17974920; IPI with RARA PMID:32296183
- PDCL3: enables, IPI with UniProtKB:P41437 PMID:15371430; IPI with CCT2 PMID:17429077; IPI with XIAP PMID:19012568; IPI with KDR PMID:26059764; 2 more
- LMO1: enables, IPI with GABPB1 PMID:21516116; IPI with CDX4 PMID:25416956; IPI with ZBTB43 PMID:25416956; IPI with LPXN PMID:25416956; 121 more
- TBC1D22B: enables, IPI with YWHAQ, YWHAB, YWHAG, YWHAE PMID:23572552; IPI with ACBD3 PMID:23572552; IPI with SORBS3 PMID:25416956; IPI with TRIM27 PMID:25416956; 79 more
